resistance to chemicals: decreased (drimenol)
Saccharomyces cerevisiae S288C, Saccharomyces Genome Database phenotype annotations

Parent terms: is a resistance to chemicals: decreased

Genes whose perturbation gives this phenotype (286):
- YML090W: null, homozygous diploid, competitive growth PMID:32548177
- CDC10 (septin CDC10): null, homozygous diploid, competitive growth PMID:32548177
- YAK1: null, homozygous diploid, competitive growth PMID:32548177
- MNE1: null, homozygous diploid, competitive growth PMID:32548177
- SPO7: null, homozygous diploid, competitive growth PMID:32548177
- VMA21: null, homozygous diploid, competitive growth PMID:32548177
- SET2: null, homozygous diploid, competitive growth PMID:32548177
- SRB5 (Srb5p): null, homozygous diploid, competitive growth PMID:32548177
- MRS1: null, homozygous diploid, competitive growth PMID:32548177
- YML122C: null, homozygous diploid, competitive growth PMID:32548177
- RPL31A: null, homozygous diploid, competitive growth PMID:32548177
- UBP3 (mRNA-binding ubiquitin-specific protease UBP3): null, homozygous diploid, competitive growth PMID:32548177
- YMR031W-A: null, homozygous diploid, competitive growth PMID:32548177
- SPF1: null, homozygous diploid, competitive growth PMID:32548177
- FYV10 (glucose-induced degradation complex subunit FYV10): null, homozygous diploid, competitive growth PMID:32548177
- BDP1: null, heterozygous diploid, competitive growth PMID:32548177
- CCM1: null, homozygous diploid, competitive growth PMID:32548177
- HFM1: null, homozygous diploid, competitive growth PMID:32548177
- ALG6: null, homozygous diploid, competitive growth PMID:32548177
- PGD1: null, homozygous diploid, competitive growth PMID:32548177
- RVS161: null, homozygous diploid, competitive growth PMID:32548177
- YPT6 (Rab family GTPase YPT6): null, homozygous diploid, competitive growth PMID:32548177
- TRM1: null, homozygous diploid, competitive growth PMID:32548177
- YDL068W: null, homozygous diploid, competitive growth PMID:32548177
- ILM1: null, homozygous diploid, competitive growth PMID:32548177
- GUP1: null, homozygous diploid, competitive growth PMID:32548177
- PET191: null, homozygous diploid, competitive growth PMID:32548177
- BEM4: null, homozygous diploid, competitive growth PMID:32548177
- COX11: null, homozygous diploid, competitive growth PMID:32548177
- GDA1: null, homozygous diploid, competitive growth PMID:32548177
- MGM101: null, homozygous diploid, competitive growth PMID:32548177
- ATP3: null, homozygous diploid, competitive growth PMID:32548177
- COG5 (Golgi transport complex subunit COG5): null, homozygous diploid, competitive growth PMID:32548177
- IWR1: null, homozygous diploid, competitive growth PMID:32548177
- QCR2: null, homozygous diploid, competitive growth PMID:32548177
- SUI2: null, heterozygous diploid, competitive growth PMID:32548177
- PPT2: null, homozygous diploid, competitive growth PMID:32548177
- RSM22: null, homozygous diploid, competitive growth PMID:32548177
- RIB1 (GTP cyclohydrolase II): null, homozygous diploid, competitive growth PMID:32548177
- SPT4: null, homozygous diploid, competitive growth PMID:32548177
- MDM34: null, homozygous diploid, competitive growth PMID:32548177
- RPS0B: null, homozygous diploid, competitive growth PMID:32548177
- CAX4: null, homozygous diploid, competitive growth PMID:32548177
- LEM3: null, homozygous diploid, competitive growth PMID:32548177
- CHL4: null, homozygous diploid, competitive growth PMID:32548177
- MTG2: null, homozygous diploid, competitive growth PMID:32548177
- KRE28: null, homozygous diploid, competitive growth PMID:32548177
- LSM7: null, homozygous diploid, competitive growth PMID:32548177
- FUR4: null, homozygous diploid, competitive growth PMID:32548177
- SWR1: null, homozygous diploid, competitive growth PMID:32548177
- TSR2: null, homozygous diploid, competitive growth PMID:32548177
- MRC1: null, homozygous diploid, competitive growth PMID:32548177
- HPM1: null, homozygous diploid, competitive growth PMID:32548177
- WHI2: null, homozygous diploid, competitive growth PMID:32548177
- YOR200W: null, homozygous diploid, competitive growth PMID:32548177
- BST1: null, homozygous diploid, competitive growth PMID:32548177
- CST6: null, homozygous diploid, competitive growth PMID:32548177
- GET2: null, homozygous diploid, competitive growth PMID:32548177
- VHT1 (Vht1p): null, heterozygous diploid, competitive growth PMID:32548177
- CIN4 (Arf family GTPase CIN4): null, homozygous diploid, competitive growth PMID:32548177
- RIM15: null, homozygous diploid, competitive growth PMID:32548177
- VMA3: null, homozygous diploid, competitive growth PMID:32548177
- RAM1: null, homozygous diploid, competitive growth PMID:32548177
- CBS2 (Cbs2p): null, homozygous diploid, competitive growth PMID:32548177
- OAR1: null, homozygous diploid, competitive growth PMID:32548177
- GON7: null, homozygous diploid, competitive growth PMID:32548177
- ARO1: null, homozygous diploid, competitive growth PMID:32548177
- MOG1 (Ran GTPase-binding protein MOG1): null, homozygous diploid, competitive growth PMID:32548177
- YGR160W: null, homozygous diploid, competitive growth PMID:32548177
- PRS3: null, homozygous diploid, competitive growth PMID:32548177
- NEM1: null, homozygous diploid, competitive growth PMID:32548177
- YDR230W: null, homozygous diploid, competitive growth PMID:32548177
- SNF5 (Snf5p): null, homozygous diploid, competitive growth PMID:32548177
- MRX1: null, homozygous diploid, competitive growth PMID:32548177
- SWI3: null, homozygous diploid, competitive growth PMID:32548177
- IML3: null, homozygous diploid, competitive growth PMID:32548177
- CBS1: null, homozygous diploid, competitive growth PMID:32548177
- HCM1: null, homozygous diploid, competitive growth PMID:32548177
- VPS20: null, homozygous diploid, competitive growth PMID:32548177
- LOA1: null, homozygous diploid, competitive growth PMID:32548177
- COX16 (Cox16p): null, homozygous diploid, competitive growth PMID:32548177
- SNF3: null, homozygous diploid, competitive growth PMID:32548177
- SIT4 (type 2A-related serine/threonine-protein phosphatase SIT4): null, homozygous diploid, competitive growth PMID:32548177
- CTF18: null, homozygous diploid, competitive growth PMID:32548177
- BRE1: null, homozygous diploid, competitive growth PMID:32548177
- RTC6: null, homozygous diploid, competitive growth PMID:32548177
- SHE4: null, homozygous diploid, competitive growth PMID:32548177
- COX17: null, homozygous diploid, competitive growth PMID:32548177
- RGP1: null, homozygous diploid, competitive growth PMID:32548177
- ACF4: null, homozygous diploid, competitive growth PMID:32548177
- VMA16: null, homozygous diploid, competitive growth PMID:32548177
- PRS1: null, homozygous diploid, competitive growth PMID:32548177
- ERG2: null, homozygous diploid, competitive growth PMID:32548177
- HUR1: null, homozygous diploid, competitive growth PMID:32548177
- PRO1: null, homozygous diploid, competitive growth PMID:32548177
- GSP1: null, heterozygous diploid, competitive growth PMID:32548177
- COQ6: null, homozygous diploid, competitive growth PMID:32548177
- PET130: null, homozygous diploid, competitive growth PMID:32548177
- REG1: null, homozygous diploid, competitive growth PMID:32548177
- IRA1: null, heterozygous diploid, competitive growth PMID:32548177
- HST1: null, homozygous diploid, competitive growth PMID:32548177
- PEX3: null, homozygous diploid, competitive growth PMID:32548177
- FKS1: null, homozygous diploid, competitive growth PMID:32548177
- THP2: null, homozygous diploid, competitive growth PMID:32548177
- CDC73: null, homozygous diploid, competitive growth PMID:32548177
- REF2: null, homozygous diploid, competitive growth PMID:32548177
- RCI37: null, homozygous diploid, competitive growth PMID:32548177
- NIP1: null, heterozygous diploid, competitive growth PMID:32548177
- YGL072C: null, homozygous diploid, competitive growth PMID:32548177
- SCO1: null, homozygous diploid, competitive growth PMID:32548177
- RRG7: null, homozygous diploid, competitive growth PMID:32548177
- ELO3: null, homozygous diploid, competitive growth PMID:32548177
- TRM7: null, homozygous diploid, competitive growth PMID:32548177
- YDL023C: null, homozygous diploid, competitive growth PMID:32548177
- PAT1: null, homozygous diploid, competitive growth PMID:32548177
- ALG8: null, homozygous diploid, competitive growth PMID:32548177
- VPS64: null, homozygous diploid, competitive growth PMID:32548177
- RSC9: null, heterozygous diploid, competitive growth PMID:32548177
- DST1: null, homozygous diploid, competitive growth PMID:32548177
- SLX5: null, homozygous diploid, competitive growth PMID:32548177
- RPA12: null, homozygous diploid, competitive growth PMID:32548177
- SOH1: null, homozygous diploid, competitive growth PMID:32548177
- EMI1: null, homozygous diploid, competitive growth PMID:32548177
- NPT1: null, homozygous diploid, competitive growth PMID:32548177
- EUG1: null, homozygous diploid, competitive growth PMID:32548177
- ERG3: null, homozygous diploid, competitive growth PMID:32548177
- ATG17: null, homozygous diploid, competitive growth PMID:32548177
- SPT3 (transcriptional regulator SPT3): null, homozygous diploid, competitive growth PMID:32548177
- ATP2: null, homozygous diploid, competitive growth PMID:32548177
- CBC2: null, homozygous diploid, competitive growth PMID:32548177
- VMA1: null, homozygous diploid, competitive growth PMID:32548177
- MRPS17: null, homozygous diploid, competitive growth PMID:32548177
- KCS1: null, homozygous diploid, competitive growth PMID:32548177
- SIP3 (Sip3p): null, homozygous diploid, competitive growth PMID:32548177
- CBP2: null, homozygous diploid, competitive growth PMID:32548177
- YTA12: null, homozygous diploid, competitive growth PMID:32548177
- TPD3: null, homozygous diploid, competitive growth PMID:32548177
- MGA2: null, homozygous diploid, competitive growth PMID:32548177
- MNN10: null, homozygous diploid, competitive growth PMID:32548177
- RPB8 (DNA-directed RNA polymerase core subunit RPB8): null, heterozygous diploid, competitive growth PMID:32548177
- PET123: null, homozygous diploid, competitive growth PMID:32548177
- CCS1: null, homozygous diploid, competitive growth PMID:32548177
- MMS22: null, homozygous diploid, competitive growth PMID:32548177
- MMR1: null, homozygous diploid, competitive growth PMID:32548177
- PHO80: null, homozygous diploid, competitive growth PMID:32548177
- SSQ1: null, homozygous diploid, competitive growth PMID:32548177
- SSE1: null, homozygous diploid, competitive growth PMID:32548177
- QRI7: null, homozygous diploid, competitive growth PMID:32548177
- LAM1: null, homozygous diploid, competitive growth PMID:32548177
- FPR1: null, homozygous diploid, competitive growth PMID:32548177
- TOM7: null, homozygous diploid, competitive growth PMID:32548177
- MIG1: null, homozygous diploid, competitive growth PMID:32548177
- VMA11: null, homozygous diploid, competitive growth PMID:32548177
- VID28: null, homozygous diploid, competitive growth PMID:32548177
- MTM1: null, homozygous diploid, competitive growth PMID:32548177
- EFG1: null, homozygous diploid, competitive growth PMID:32548177
- RRP6: null, homozygous diploid, competitive growth PMID:32548177
- THI6 (bifunctional hydroxyethylthiazole kinase/thiamine-phosphate diphosphorylase): null, homozygous diploid, competitive growth PMID:32548177
- YDL032W: null, homozygous diploid, competitive growth PMID:32548177
- TUS1: null, homozygous diploid, competitive growth PMID:32548177
- RPS1B (40S ribosomal protein eS1 RPS1B): null, homozygous diploid, competitive growth PMID:32548177
- IMP2 (endopeptidase catalytic subunit): null, homozygous diploid, competitive growth PMID:32548177
- SEC22: null, homozygous diploid, competitive growth PMID:32548177
- DIA2: null, homozygous diploid, competitive growth PMID:32548177
- PEP3: null, homozygous diploid, competitive growth PMID:32548177
- ARP5: null, homozygous diploid, competitive growth PMID:32548177
- COX12: null, homozygous diploid, competitive growth PMID:32548177
- TOM5: null, homozygous diploid, competitive growth PMID:32548177
- SGF73: null, homozygous diploid, competitive growth PMID:32548177
- ADA2: null, homozygous diploid, competitive growth PMID:32548177
- GCN5 (histone acetyltransferase GCN5): null, homozygous diploid, competitive growth PMID:32548177
- GPB2: null, homozygous diploid, competitive growth PMID:32548177
- LHS1 (Hsp70 family chaperone LHS1): null, homozygous diploid, competitive growth PMID:32548177
- ALG5: null, homozygous diploid, competitive growth PMID:32548177
- TPS2: null, homozygous diploid, competitive growth PMID:32548177
- DCC1: null, homozygous diploid, competitive growth PMID:32548177
- FYV4: null, homozygous diploid, competitive growth PMID:32548177
- CTF4: null, homozygous diploid, competitive growth PMID:32548177
- CAP2: null, homozygous diploid, competitive growth PMID:32548177
- IES3 (Ies3p): null, homozygous diploid, competitive growth PMID:32548177
- YTP1: null, homozygous diploid, competitive growth PMID:32548177
- YKL118W: null, homozygous diploid, competitive growth PMID:32548177
- VIK1: null, homozygous diploid, competitive growth PMID:32548177
- RAD27: null, homozygous diploid, competitive growth PMID:32548177
- MCT1: null, homozygous diploid, competitive growth PMID:32548177
- LSM1 (Lsm1p): null, homozygous diploid, competitive growth PMID:32548177
- GVP36: null, homozygous diploid, competitive growth PMID:32548177
- FBP26: null, homozygous diploid, competitive growth PMID:32548177
- YGR164W: null, homozygous diploid, competitive growth PMID:32548177
- NGG1: null, homozygous diploid, competitive growth PMID:32548177
- AEP3: null, homozygous diploid, competitive growth PMID:32548177
- SGF29: null, homozygous diploid, competitive growth PMID:32548177
- TRP1: null, homozygous diploid, competitive growth PMID:32548177
- GAL11: null, homozygous diploid, competitive growth PMID:32548177
- YLR358C: null, homozygous diploid, competitive growth PMID:32548177
- ATP10: null, homozygous diploid, competitive growth PMID:32548177
- SWC5: null, homozygous diploid, competitive growth PMID:32548177
- MIP1: null, homozygous diploid, competitive growth PMID:32548177
- BUD26: null, homozygous diploid, competitive growth PMID:32548177
- BUD16: null, homozygous diploid, competitive growth PMID:32548177
- HSL7: null, homozygous diploid, competitive growth PMID:32548177
- COG1: null, homozygous diploid, competitive growth PMID:32548177
- LAS21: null, homozygous diploid, competitive growth PMID:32548177
- HTZ1: null, homozygous diploid, competitive growth PMID:32548177
- AKR1: null, homozygous diploid, competitive growth PMID:32548177
- TLG2: null, homozygous diploid, competitive growth PMID:32548177
- NUR1: null, homozygous diploid, competitive growth PMID:32548177
- NOP58 (RNA-processing protein NOP58): null, heterozygous diploid, competitive growth PMID:32548177
- MCK1: null, homozygous diploid, competitive growth PMID:32548177
- PMR1: null, homozygous diploid, competitive growth PMID:32548177
- RMI1: null, homozygous diploid, competitive growth PMID:32548177
- LSM6: null, homozygous diploid, competitive growth PMID:32548177
- STP1: null, homozygous diploid, competitive growth PMID:32548177
- NUP84: null, homozygous diploid, competitive growth PMID:32548177
- SMI1: null, homozygous diploid, competitive growth PMID:32548177
- TIF4631: null, homozygous diploid, competitive growth PMID:32548177
- ATP1: null, homozygous diploid, competitive growth PMID:32548177
- PEX10: null, homozygous diploid, competitive growth PMID:32548177
- APQ13 (Apq13p): null, homozygous diploid, competitive growth PMID:32548177
- HEM12: null, heterozygous diploid, competitive growth PMID:32548177
- COQ4 (ubiquinone biosynthesis protein COQ4): null, homozygous diploid, competitive growth PMID:32548177
- AIM26: null, homozygous diploid, competitive growth PMID:32548177
- PET494 (Pet494p): null, homozygous diploid, competitive growth PMID:32548177
- VPS51: null, homozygous diploid, competitive growth PMID:32548177
- MRPL32: null, homozygous diploid, competitive growth PMID:32548177
- YIM2: null, homozygous diploid, competitive growth PMID:32548177
- PHO2: null, homozygous diploid, competitive growth PMID:32548177
- OXA1: null, homozygous diploid, competitive growth PMID:32548177
- LEA1: null, homozygous diploid, competitive growth PMID:32548177
- SAM37: null, homozygous diploid, competitive growth PMID:32548177
- RPL1B (60S ribosomal protein uL1 RPL1B): null, homozygous diploid, competitive growth PMID:32548177
- LEO1: null, homozygous diploid, competitive growth PMID:32548177
- BGL2: null, homozygous diploid, competitive growth PMID:32548177
- CEM1: null, homozygous diploid, competitive growth PMID:32548177
- ECM18: null, homozygous diploid, competitive growth PMID:32548177
- GPP1: null, homozygous diploid, competitive growth PMID:32548177
- RPL34B: null, homozygous diploid, competitive growth PMID:32548177
- DOA4: null, homozygous diploid, competitive growth PMID:32548177
- YEL045C: null, homozygous diploid, competitive growth PMID:32548177
- ACM1: null, homozygous diploid, competitive growth PMID:32548177
- FMC1: null, homozygous diploid, competitive growth PMID:32548177
- MRPL33: null, homozygous diploid, competitive growth PMID:32548177
- RPL6A: null, homozygous diploid, competitive growth PMID:32548177
- SNF8: null, homozygous diploid, competitive growth PMID:32548177
- YLR374C: null, homozygous diploid, competitive growth PMID:32548177
- CYS3 (cystathionine gamma-lyase CYS3): null, homozygous diploid, competitive growth PMID:32548177
- STO1: null, homozygous diploid, competitive growth PMID:32548177
- ATP7: null, homozygous diploid, competitive growth PMID:32548177
- NKP2: null, homozygous diploid, competitive growth PMID:32548177
- VPS61: null, homozygous diploid, competitive growth PMID:32548177
- IRS4: null, homozygous diploid, competitive growth PMID:32548177
- GLY1: null, homozygous diploid, competitive growth PMID:32548177
- YLR202C: null, homozygous diploid, competitive growth PMID:32548177
- IRR1: null, heterozygous diploid, competitive growth PMID:32548177
- MRPS16: null, homozygous diploid, competitive growth PMID:32548177
- MED1: null, homozygous diploid, competitive growth PMID:32548177
- CHO2: null, homozygous diploid, competitive growth PMID:32548177
- RXT2: null, homozygous diploid, competitive growth PMID:32548177
- XRS2: null, homozygous diploid, competitive growth PMID:32548177
- ACO1: null, homozygous diploid, competitive growth PMID:32548177
- ROM2: null, homozygous diploid, competitive growth PMID:32548177
- YPR123C: null, homozygous diploid, competitive growth PMID:32548177
- CTR1: null, homozygous diploid, competitive growth PMID:32548177
- UGX2: null, homozygous diploid, competitive growth PMID:32548177
- SAP30: null, homozygous diploid, competitive growth PMID:32548177
- YDL152W: null, heterozygous diploid, competitive growth PMID:32548177
- ISA2: null, homozygous diploid, competitive growth PMID:32548177
- SNF1: null, homozygous diploid, competitive growth PMID:32548177
- VMA13: null, homozygous diploid, competitive growth PMID:32548177
- UBX2: null, homozygous diploid, competitive growth PMID:32548177
- ECM33: null, homozygous diploid, competitive growth PMID:32548177
- VID22: null, homozygous diploid, competitive growth PMID:32548177
- COQ9: null, homozygous diploid, competitive growth PMID:32548177
- ZAP1: null, homozygous diploid, competitive growth PMID:32548177
- PHO85: null, homozygous diploid, competitive growth PMID:32548177
- OST3: null, homozygous diploid, competitive growth PMID:32548177
- ATP12: null, homozygous diploid, competitive growth PMID:32548177
- SSH1: null, homozygous diploid, competitive growth PMID:32548177
- CTK3: null, homozygous diploid, competitive growth PMID:32548177
- HAP5: null, homozygous diploid, competitive growth PMID:32548177
- VPS15: null, homozygous diploid, competitive growth PMID:32548177
- VPS71: null, homozygous diploid, competitive growth PMID:32548177
- RPL37B: null, homozygous diploid, competitive growth PMID:32548177
- MRPL23: null, homozygous diploid, competitive growth PMID:32548177
- TVS1: null, homozygous diploid, competitive growth PMID:32548177
- GOS1 (Gos1p): null, homozygous diploid, competitive growth PMID:32548177
